Neurotrophic tyrosine kinase ROR2 (ROR2)
Therapeutic Target Database, clinical trial target

Gene: ROR2
Synonyms: receptor tyrosine kinase like orphan receptor 2; neurotrophic tyrosine kinase, receptor-related 2; Tyrosine-protein kinase transmembrane receptor ROR2; NTRKR2; BDB1; BDB
Class: Kinase
EC number: EC 2.7.10.1
Function: It seems to be required for cartilage and growth plate development. Phosphorylates YWHAB, leading to induction of osteogenesis and bone formation. In contrast, has also been shown to have very little tyrosine kinase activity in vitro. May act as a receptor for wnt ligand WNT5A which may result in the inhibition of WNT3A-mediated signaling. Tyrosine-protein kinase receptor which may be involved in the early formation of the chondrocytes.

Drugs by highest clinical status
Phase 2: Ozuriftamab vedotin
Phase 1/2: CCT301-59 (targeting ROR2) (car-t-cell-therapy); CCT301-38 (targeting ROR2) (car-t-cell-therapy)
